montelukast CTD 00003205
Homo sapiens, Enrichr library DSigDB

Set type: genes related to a drug: targets, kinase assay hits, perturbation signatures and literature links
Resource: http://tanlab.ucdenver.edu/DSigDB/DSigDBv1.0/

Genes (24):
CYSLTR1, IL6, CYP2D6, CYP2C9, IL12A, IL5, IL12B, CYSLTR2, CCL2, ALOX5, CYP2C8, LTA4H, LTC4S, ABCC1, CXCL8, AGT, CASP3, RNASE3, CYP3A4, CYP2C19, TNF, FAS, CYP1A2, ABCC2
